microRNA: mmu-miR-6418-3p
Species: Mus musculus
Database: DIANA-TarBase v9

Targets supported by HITS-CLIP (1):
Prpf8
